Organism: Xenopus tropicalis
Source: Gene Ontology annotations
Aspect: molecular function
Evidence codes: IEA electronic annotation; ISS sequence or structural similarity

Genes annotated directly (3):
- pabpc4 (poly(A) binding protein cytoplasmic 4): enables, IEA
- pabpc1l (poly(A) binding protein, cytoplasmic 1-like): enables, ISS; IEA
- pabpc1 (poly(A) binding protein, cytoplasmic 1): enables, IEA

GO term: eukaryotic initiation factor 4G binding
Binding to eukaryotic initiation factor 4G, a polypeptide factor involved in the initiation of ribosome-mediated translation.
Identifier: GO:0031370
Synonyms: eIF4G binding
Parent terms: is a translation initiation factor binding
